GO term: negative regulation of protein processing
Species: Mus musculus
Database: Gene Ontology annotations
Description: Any process that decreases the rate, frequency or extent of protein maturation by peptide bond cleavage.
Identifier: GO:0010955
Synonyms: negative regulation of protein maturation by peptide bond cleavage
Parent terms: is a negative regulation of proteolysis; is a regulation of protein processing; is a negative regulation of protein maturation
Regulates: negatively regulates protein processing
Child terms with annotated genes: negative regulation of plasminogen activation (8); zymogen inhibition (1)
Aspect: biological process
Evidence codes: IC inferred by curator; IDA direct assay; IEA electronic annotation; IGI genetic interaction; IMP mutant phenotype; ISO sequence orthology; ISS sequence or structural similarity

Genes annotated directly (15):
- Acp4 (acid phosphatase 4): involved in, ISS; IEA; ISO
- Cdh1 (cadherin 1): acts upstream of or within, IMP PMID:17344476
- Chac1 (ChaC, cation transport regulator 1): involved in, ISS; IEA; ISO
- Ctla2a (cytotoxic T lymphocyte-associated protein 2 alpha): acts upstream of or within, IMP (has input Ctsl) PMID:19801522
- Fmr1 (fragile X messenger ribonucleoprotein 1): involved in, ISO
- Gas1 (growth arrest specific 1): involved in, ISS; IEA; ISO
- Glg1 (golgi apparatus protein 1): acts upstream of or within, IGI with Furin (negatively regulates protein processing) PMID:20530870; IMP (negatively regulates protein processing) PMID:20530870
- Il1r2 (interleukin 1 receptor, type II): acts upstream of or within, IMP (negatively regulates protein processing) PMID:23395675
- Lrrk2 (leucine-rich repeat kinase 2): involved in, IEA; ISO
- Mdm2 (MDM2 proto-oncogene): involved in, ISO; IEA
- Ppp1r15a (protein phosphatase 1, regulatory subunit 15A): involved in, ISO
- Serpine2 (serine (or cysteine) peptidase inhibitor, clade E, member 2): involved in, IC PMID:19855083
- Snx12 (sorting nexin 12): involved in, ISO
- Tmem98 (transmembrane protein 98): involved in, IDA PMID:30249802
- Usp17le (ubiquitin specific peptidase 17-like E): involved in, ISS

Further genes annotated to more specific terms (8):
Plau Ctsz Cpb2 Serpine1 Serpinf2 Plat Thbs1 Furin
